microRNA set: chr8 95072911 95072993
Species: Homo sapiens
Database: miEAA, miRBase Cluster precursor

microRNAs (2):
hsa-mir-3150a, hsa-mir-3150b
